N-terminal protein amino acid acetylation
Mus musculus, Gene Ontology annotations

The acetylation of the N-terminal amino acid of proteins.

Identifier: GO:0006474
Parent terms: is a protein acetylation; is a N-terminal protein amino acid modification; is a protein maturation
Child terms with annotated genes: N-terminal peptidyl-aspartic acid acetylation (2); N-terminal peptidyl-glutamine acetylation (1); N-terminal peptidyl-methionine acetylation (1); N-terminal peptidyl-glutamic acid acetylation (2); N-terminal peptidyl-lysine acetylation (3)
Aspect: biological process
Evidence codes: ISO sequence orthology; ISS sequence or structural similarity

Genes annotated directly (1):
- Naa11 (N(alpha)-acetyltransferase 11, NatA catalytic subunit): involved in, ISO

Genes annotated directly: involved in, ISS; ISO (4):
Naa20 Naa50 Aanat Naa60

Further genes annotated to more specific terms (4):
Kat2b, Naa80, Ep300, Crebbp
